Organism: Mus musculus
Source: Gene Ontology annotations
Aspect: cellular component
Evidence codes: IBA biological aspect of ancestor; IDA direct assay; IEA electronic annotation; ISO sequence orthology

Genes annotated directly (14):
- Spa17 (sperm autoantigenic protein 17): is active in, IBA | located in, IDA (part of sperm) PMID:15257753; IEA
- Cabyr (calcium binding tyrosine phosphorylation regulated): is active in, IBA | located in, IDA PMID:20731842; IEA; ISO
- Akap4 (A kinase anchor protein 4): is active in, IBA; IEA; ISO | located in, IDA (part of sperm) PMID:16687649
- Gapdhs (glyceraldehyde-3-phosphate dehydrogenase, spermatogenic): located in, IDA (part of sperm) PMID:16687649
- Nme8 (NME/NM23 family member 8): located in, ISO
- Aldoa (aldolase A, fructose-bisphosphate): located in, IDA (part of sperm) PMID:16687649; IDA (part of sperm) PMID:17659271
- Akap3 (A kinase anchor protein 3): is active in, IDA PMID:31969357 | located in, IDA (part of sperm) PMID:16687649
- Akap14 (A kinase anchor protein 14): located in, ISO
- Flacc1 (flagellum associated containing coiled-coil domains 1): located in, IDA (part of sperm) PMID:21402173
- Pgk2 (phosphoglycerate kinase 2): is active in, IBA | located in, IDA (part of sperm) PMID:16687649
- Tsga10 (testis specific 10): located in, IDA PMID:14585816
- Gstm5 (glutathione S-transferase, mu 5): located in, IDA (part of sperm) PMID:16687649; IDA (part of sperm) PMID:19889946
- Fscb: is active in, IBA | located in, IDA (part of sperm) PMID:17855365
- Ldha (lactate dehydrogenase A): located in, IDA (part of sperm) PMID:16687649

GO term: sperm fibrous sheath
A cytoskeletal structure surrounding the axoneme and outer dense fibers of the sperm flagellum. Consists of two longitudinal columns connected by closely arrayed semicircular ribs that assemble from distal to proximal throughout spermiogenesis. The fibrous sheath probably influences the degree of flexibility, plane of flagellar motion, and the shape of the flagellar beat.
Identifier: GO:0035686
Synonyms: flagellar fibrous sheath; flagellum fibrous sheath
Parent terms: is a cellular anatomical structure; part of sperm flagellum
